Mesenchymal stem cell, Fat pad
Mus musculus, CellMarker 2.0

Cell Ontology: CL:0000134
Papers: Parent-of-origin effects propagate through networks to shape metabolic traits. eLife 2022 (PMID 35356864)
Tissue: Fat pad
Condition: normal

Marker genes (1):
- Pdgfra (platelet derived growth factor receptor, alpha polypeptide): experiment (PMID 35356864)
